Organism: Schizosaccharomyces pombe
Source: Gene Ontology annotations
Aspect: molecular function
Evidence codes: IBA biological aspect of ancestor

Genes annotated directly (1):
- SPOM_SPAC6B12.13: enables, IBA

GO term: protein phosphatase 1 binding
Binding to a protein phosphatase 1.
Identifier: GO:0008157
Parent terms: is a protein phosphatase binding
